Organism: Homo sapiens
Source: Harmonizome dataset DisGeNET Gene-Disease Associations
Set type: disease
Association: gene-disease associations curated from genetic association studies
Measurement: genetic association by data aggregation from genome-wide association and other genetic association studies

Genes (7):
OGG1, FLCN, RNF139, CD274, HSPBAP1, FHIT, SLC49A4

Set: Hereditary Clear Cell Renal Cell Carcinoma
Link: https://www.disgenet.org/browser/0/1/0/C1333985
